# R-SMAD binding

Organism: Xenopus laevis
Source: Gene Ontology annotations
Aspect: molecular function
Evidence codes: IEA electronic annotation

Binding to a receptor-regulated SMAD signaling protein.

Genes annotated directly: enables, IEA (4):
- ldlrad4.L (low density lipoprotein receptor class A domain containing 4 L homeolog)
- ldlrad4.S (low density lipoprotein receptor class A domain containing 4 S homeolog)
- pmepa1.L (prostate transmembrane protein, androgen induced 1 L homeolog)
- pmepa1.S (prostate transmembrane protein, androgen induced 1 S homeolog)

Identifier: GO:0070412
Synonyms: pathway restricted SMAD binding; pathway-restricted SMAD binding; receptor regulated SMAD binding; receptor-regulated SMAD binding
Parent terms: is a SMAD binding
